ZNF107 (zinc finger protein 107)
Homo sapiens, ChEA3 tissue library, liver

Content: genes co-expressed with the factor in samples of this tissue

Co-expressed genes (300):
HNRNPA1P14, PGR, PRLR, TNRC18P1, RP11-88E18.1, RP11-557C9.1, CTD-2046J7.1, ZNF138, NKAIN1, HCAR1, TRPS1, ITIH6, GATA3, RP11-124L9.2, CTD-2008P7.6, CST9, GPR139, PXDNL, DACH1, RP11-575N15.1, TESMIN, BRIX1P1, RP11-16O13.1, BPTF, SDK2,
NUFIP2, ESR1, RGS22, SLC25A39P1, ZNF92, GRAMD4P8, WASF5P, ZNF808, TBC1D9, ERBB4, PRR12, ELAPOR1, ARID2, MED13L, CHCHD3P1, HIVEP3, ALMS1, BCAS3, RIMS1, THSD4, PHF21B, NHLH2, ARHGAP35, PROB1, IRX5,
MYB, KMT2C, HOXB13, PRR36, ARSG, ZNF415P1, MED13, TPSG1, ZNF610, FRYL, EVL, INPP4B, ZNF83, MRTFB, RAD17P1, ZNF609, SRGAP1, AC012513.4, PRKACB, NSD3, PREX1, FAM222B, KB-1562D12.2, DPRXP4, SYCP2,
VAV3, CELSR2, REPS2, SLC39A6, ZNF680P1, RP11-486B10.4, ZNF736, BCL2, PIK3R3, ARHGEF38, ZMYND8, LA16C-431H6.6, ZNF701, ADCY1, TEAD2, ZNF473, CASZ1, ZNF43, RP11-1264N5.1, ZNF91, AC004813.1, BLTP2, ANKRD36, TANC2, ZNF708,
C1QBPP2, RP11-269G24.8, SMAD2, CHD6, PPM1D, PRDM2, POTEI, BICRAL, PHF12, VWA2, RP11-115D7.3, SYTL2, KAT6B, NIPBL, LATS1, ABO, GUSBP3, ATAD5, TET2, SEPHS1P1, EP300, SUPT6H, CRACR2A, ZNF525, NAALADL2,
ZNF766, KLF8, ANKRD50, SETD2, ZNF519, BRWD1, RP11-376N17.4, ARID1A, DCAF16, NCKAP5, MTCL2, ZNF480, ZNF611, TLK2, SPEN, NCOA6, LRBA, PSMD10P1, CBX1P2, PCDHGA5, APPBP2, ZNF431, SPDYE3, KMT2D, ATF7IP,
TULP4, ORC4, RP11-124L9.1, TET3, ZNF528, SERTAD4, USP17L19, ZNF737, ARID1B, KAT6A, CPLANE1, NLK, RHOH, GREB1L, SPDEF, NF1, CSPG4P12, RP11-823P9.3, HERC1, FBXL20, TFAP2A, UBN2, FTH1P2, RSKR, GSTCD,
RP11-497H16.5, YLPM1, RAPGEF6, PHC3, LLNLR-304A6.2, ZNF117, AL136097.1, RABEP1, ARFGEF3, OGA, TBC1D8B, RP11-311D14.1, ZNF273, ZNF562, SLC2A3P2, GAB1, SYNE2, HNRNPA3P11, SPDYE16, ZNF439, CRLF3, AL050303.11, VPS13B, ANKRD36B, RP11-1023L17.1,
NSD1, RP11-436M15.1, RP11-345P4.6, CTPS2, LRGUK, SHPRH, MBD5, KNOP1P2, MYO6, PROCA1, NUP155, SLC35E2B, PPIP5K2, ASTN2, MIPOL1, SSH2, RUNX1, TMEM182, SHANK2, RP11-98J23.1, RBM28, DCDC2B, BCLAF3, PDZD2, SRPK2,
FSIP1, MECP2, MTND2P31, HELB, TPO, MED1, GSE1, RASEF, VPS13D, SCAF8, LCOR, CH17-64J14.4, NEDD4, SPATA31G1, TAOK1, PCDHGB8P, ZNF8, CDK12, FAM227A, PCDHGB1, NUTM2B, PBX1, RP11-1396O13.1, SLC4A7, ZNF217,
MAP3K1, S100PBP, ZNF37BP, OMG, FAM106DP, SARM1, IGF1R, AL133244.1, ZNF836, CACNG4, ZNF551, CAPRIN1, RP11-274B21.1, QSER1, NCOA3, FLT3, OR4C5, RPS6KB1, ZFHX2, ZNF445, IKBKB, TMEM212, ARHGAP32, ASH1L, PRR14L,
ANKRD17, SPEF2, PCDHGA9, RP11-153M7.3, ODF2L, RABGAP1, CLASP2, STRBP, DMTF1, XRCC2, AC017081.1, AC017081.3, ZNF264, ZNF793, LMX1B, AC073333.1, DDX3P1, MTCYBP28, ADAM22, TMED8, ZMYM4, OR2W6P, SRP72P2, RP11-317B17.4, GARIN3P1
